Organism: Homo sapiens
Source: KEA3, GTEx.coexp library
Content: genes co-expressed with the kinase across GTEx samples

Co-expressed genes (300):
ABCA6, ABI3BP, ACVR1, ADAM12, ADAM9, ADAMTS12, ADAMTS2, ADAMTS5, ADAMTSL1, ADGRA2, ADM, AFAP1-AS1, ANXA5, APBB2, ARNT, ARSJ, ATP11C, ATP8B2, AXL, BICC1, BMP1, BNC2, BNC2-AS1, BTN2A3P, C1R,
C1S, C6orf120, C7, CALHM2, CALU, CCBE1, CCDC50, CCDC80, CCN4, CD109, CD276, CD63, CD99, CDH11, CDK15, CDK4, CHST14, CITED2, CLEC11A, CLMP, CNTLN, COL12A1, COL1A1, COL1A2, COL3A1,
COL5A1, COL5A2, COL6A1, COL6A2, COL6A3, COLEC12, COLGALT1, CPZ, CRTAP, CSF1, CSNK1G3, CTDSP2, CTHRC1, CTSL, CTSO, CXCL12, CYBRD1, DAB2, DCN, DDR2, DIO3OS, DIRC1, DNAJC13, DPY19L4, DPYD,
DSE, DSEL, DTWD1, DUBR, DYNC2H1, EDA2R, EEF1A1, EFEMP2, EHD2, ELK3, EMILIN1, EPS8, EVA1B, EVC, EVC2, EXT2, FAM114A1, FAP, FAT4, FBLN1, FBLN5, FBN1, FBXL7, FGF7, FKBP10,
FKBP14, FKBP7, FKBP9, FN1, FNDC3B, FSTL1, FUCA2, GALNT10, GANAB, GAS1, GAS1RR, GAS6-DT, GINM1, GLG1, GLI2, GLI3, GLT8D2, GOPC, GPX8, GXYLT2, HCG11, HDAC7, HEXA, HEXB, HFE,
HNMT, HNRNPA0, HOXD4, HS3ST3A1, HTR7P1, HYCC1, IFT52, IGFBP4, IGSF10, IL1R1, IL6ST, IRS1, ISLR, ITGB1, ITPRIPL2, KIF7, KIRREL1, KITLG, KLHL9, LAMA2, LAMA4, LAMB1, LAMC1, LAMC1-AS1, LAYN,
LEPROT, LGALS1, LINC00519, LINC00857, LINC00968, LINC01117, LINC01265, LINC01426, LINC01638, LINC01914, LOX, LOXL2, LPAR4, LRP1, LRRC17, LRRN4CL, MAMDC2, MFAP2, MIR199A2, MMP14, MMP2, MPZL1, MRC2, MTAP, MXRA8,
MYOF, NFATC4, NID1, NID2, NR2F2, NR2F2-AS1, NRP1, NT5E, OLFML1, OLFML3, OR7E12P, OSMR, P3H1, PABPC5, PALM2AKAP2, PAPPA, PARVA, PCDH18, PCDHGA7, PCDHGB4, PCDHGB7, PCOLCE, PCOLCE-AS1, PDGFRB, PEAK1,
PHETA2, PLOD1, PLOD3, PODN, POFUT1, POGLUT2, POGLUT3, PPIL4, PRDM5, PRKD1, PRKD3, PRR16, PTK7, PTPRG, PXDN, RAB13, RAB34, RAB40A, RAI14, RASL11B, RBM43, RBMS1, RCN1, RCN3, RECK,
REV3L, RPL23, RPL5, RYK, SAR1A, SBF2, SEC11A, SEC31A, SELENON, SEMA3C, SEPTIN11, SERPINF1, SERPING1, SGCE, SH3D19, SH3PXD2B, SHC1, SLC24A1, SLC25A24, SLFN11, SMAD5, SMARCE1, SNAI2, SNED1, SNHG32,
SOCS5, SPART, SPART-AS1, SRGAP1, SRPX, SRPX2, STEAP1, STX2, STXBP4, SVEP1, SYDE1, SYTL4, TBC1D2B, TCEAL4, TCEAL9, TCF12, TFPI, TGFBR2, TGFBR3, TIMP2, TMEM119, TMEM200A, TMEM200B, TMEM248, TMEM35B,
TMEM98, TMX3, TPM4, TRAM1, TRAM2, TSHZ3, TSPAN4, TSSC2, TTC28, TWIST1, TWIST2, UBE2Q2P1, UTP23, VGLL3, VPS13B, WASHC4, WT1-AS, WWC2, XYLT1, ZEB1, ZNF214, ZNF354C, ZNF469, ZNF665, ZSCAN23

Kinase: PDGFRA (platelet derived growth factor receptor alpha)
